beta-Lapachone
Homo sapiens, DSigDB

Evidence: PubChem bioassay activity

Targets (23):
- CYP2C19 (cytochrome P450 family 2 subfamily C member 19): Potency 3.9811 uM
- PTGER2 (prostaglandin E receptor 2)
- NFKB1 (nuclear factor kappa B subunit 1): Potency 8.9125 uM
- RGS4 (regulator of G protein signaling 4): Potency 15.003 uM
- BLM (BLM RecQ like helicase): Potency 25.1189 uM
- ATXN2 (ataxin 2): Potency 22.3872 uM
- MBNL1 (muscleblind like splicing regulator 1): Potency 19.9526 uM
- CYP2D6 (cytochrome P450 family 2 subfamily D member 6 (gene/pseudogene)): Potency 15.8489 uM
- USP1 (ubiquitin specific peptidase 1): Potency 5.0119 uM; Potency 8.3481 uM
- TDP1 (tyrosyl-DNA phosphodiesterase 1): Potency 2.3109 uM; Potency 2.8184 uM; Potency 5.6234 uM
- EHMT2 (euchromatic histone lysine methyltransferase 2): Potency 14.1254 uM
- CYP2C9 (cytochrome P450 family 2 subfamily C member 9): Potency 31.6228 uM
- SMAD3 (SMAD family member 3): Potency 3.1623 uM
- CYP1A2 (cytochrome P450 family 1 subfamily A member 2)
- VDR (vitamin D receptor): Potency 8.9125 uM; Potency 11.2202 uM; Potency 14.1254 uM; Potency 31.6228 uM
- HSP90AA1 (heat shock protein 90 alpha family class A member 1)
- MAPT (microtubule associated protein tau): Potency 5.0119 uM; Potency 11.2202 uM; Potency 12.5893 uM
- CYP3A4 (cytochrome P450 family 3 subfamily A member 4): Potency 15.8489 uM
- TP53 (tumor protein p53): Potency 5.0119 uM
- POLI (DNA polymerase iota): Potency 7.9433 uM; Potency 8.9125 uM
- THPO (thrombopoietin): Potency 1.5849 uM
- GAPDH (glyceraldehyde-3-phosphate dehydrogenase)
- POLH (DNA polymerase eta): Potency 22.3872 uM
